# Erythroblast, Kidney, Renal Cell Carcinoma

Organism: Homo sapiens
Source: CellMarker 2.0
Tissue: Kidney
Condition: Renal Cell Carcinoma

Marker genes (5):
- AHSP (alpha hemoglobin stabilizing protein): experiment (PMID 30093597)
- ALAS2 (5'-aminolevulinate synthase 2): experiment (PMID 30093597)
- CA1 (carbonic anhydrase 1): experiment (PMID 30093597)
- HBB (hemoglobin subunit beta): experiment (PMID 30093597)
- HBE1 (hemoglobin subunit epsilon 1): experiment (PMID 30093597)

Cell Ontology: CL:0000765
Papers: Single-cell transcriptomes from human kidneys reveal the cellular identity of renal tumors. Science (New York, N.Y.) 2018 (PMID 30093597)
